(2E)-enoyl-CoA hydratase activity
Dictyostelium discoideum, Gene Ontology annotations

Catalysis of the reaction: a (3R)-3-hydroxyacyl-CoA = a (2E)-enoyl-CoA + H2O.

Identifier: GO:0080023
Synonyms: (3R)-3-hydroxyacyl-CoA dehydratase activity; 3R-hydroxyacyl-CoA dehydratase activity
Parent terms: is a 3-hydroxyacyl-CoA dehydratase activity
Child terms with annotated genes: very-long-chain (3R)-3-hydroxyacyl-CoA dehydratase activity (2)
Aspect: molecular function
Evidence codes: IEA electronic annotation

Genes annotated directly (1):
- mfeB (hypothetical protein): enables, IEA

Further genes annotated to more specific terms (2):
DDB_G0278113, DDB_G0278683
